GO term: brain-derived neurotrophic factor binding
Species: Xenopus tropicalis
Database: Gene Ontology annotations
Description: Binding to brain-derived neurotrophic factor.
Identifier: GO:0048403
Synonyms: BDNF binding
Parent terms: is a neurotrophin binding
Aspect: molecular function
Evidence codes: IBA biological aspect of ancestor

Genes annotated directly (1):
- ntrk2 (neurotrophic receptor tyrosine kinase 2): enables, IBA
